Galactokinase deficiency
Homo sapiens, Enrichr library Rare Diseases AutoRIF ARCHS4 Predictions

Set type: genes associated with a disease
Resource: https://amp.pharm.mssm.edu/geneshot/

Genes (200):
CYP2C9, FTCD, TMEM63B, NOP9, ITIH2, SERPINF2, SERPINA4, CYP4F2, CYP2E1, ACAA1, SLC25A47, GJB1, F7, PCYT2, TMBIM1, ITIH4, NR1H4, CYP8B1, RP4-608O15.3, CFI, ADH4, HPX, ABCC2, SLC22A7, C3,
APOC4-APOC2, SERPINA7, NUCB1, CFHR2, SERPIND1, AMBP, ENTPD5, HGFAC, SEC61A1, SEC16B, SLC38A3, AKR1C4, ANG, GAA, ACOX2, PLGLB2, CYP2C18, MGAT4B, ALDH4A1, HSD17B6, SLC39A14, F9, G6PC1, POR, ADH1A,
TDO2, ORM2, SLC39A7, RBP4, SHMT1, C4BPA, A1CF, PON1, F5, UGT1A4, CYP27A1, KIAA2013, SLC28A1, TF, HRG, APOC1, TMPRSS6, ABCB4, AFM, ASGR2, FABP1, ZDHHC5, SLCO2B1, C8A, C2orf72,
PROC, NAT2, RP11-903H12.5, APOC3, SERPINA5, AGT, MST1, ABCG8, STEAP3, GYS2, ITIH1, NR1I2, ITIH3, HAO1, PAH, CYP2C8, PCK2, SMLR1, CYP2D6, FGB, OSGIN1, ISY1-RAB43, PLG, APOM, HPR,
C9, CFB, APOH, MBL2, CFHR5, SEMA4G, INHBC, SLCO1B1, SAA4, AGFG2, ALB, IL13RA1, DPYS, ASGR1, FMO5, CPB2, FURIN, SLC2A2, RNF128, TGOLN2, FGL1, SDF4, CPN1, UGT2B7, ORM1,
MTND4P20, AADAC, ADIPOR2, APCS, APOA5, HAO2, ADH1C, OAF, MAT1A, GLYCTK, SLC22A1, NOMO1, NOMO2, F11, AGXT, SERPINA11, FGA, SELENOP, PRODH2, APOA2, ACSM5, SEPHS2, ADH6, TM4SF5, AHSG,
APOC2, HP, MOGS, UGT2B4, FMO3, F2, F13B, GLUD1, HGD, ACOT12, BAAT, SERPINC1, C4A, HNF4A, TMEM176A, C8B, LAMP1, ARG1, HPN, KNG1, BHMT2, C3P1, UGT2B10, ATRN, SERPINA1,
GRINA, RRBP1, F12, CYP2A6, C2, CERS2, HPD, CYP4A11, SLC10A1, RP5-966M1.6, UROC1, OTC, A2M, ANGPTL3, EPHX1, MST1P2, FGG, ASL, EHHADH, VTN, P4HB, NAGLU, C5, SURF4, PC
